Organism: Danio rerio
Source: Alliance of Genome Resources curated wild-type expression
Aspect: zebrafish anatomy

Genes expressed here (145):
- abca1b (ATP binding cassette subfamily A member 1b): (Segmentation:14-19 somites, RNA in situ)
- angpt1 (angiopoietin 1): (Pharyngula:Prim-5, RNA in situ) PMID:20156556; (Pharyngula:Prim-5, RNA in situ) PMID:16483140; 4 more
- apc (APC regulator of WNT signaling pathway): (Segmentation:14-19 somites, RNA in situ); (Pharyngula:Prim-5, RNA in situ); 2 more
- arl6ip1 (ARL6 interacting reticulophagy regulator 1): (Pharyngula:Prim-5, RNA in situ) PMID:19097054
- b3gnt7 (UDP-GlcNAc:betaGal beta-1,3-N-acetylglucosaminyltransferase 7): (Segmentation:20-25 somites, RNA in situ); (Pharyngula:Prim-5, RNA in situ); 1 more
- bcam (basal cell adhesion molecule (Lutheran blood group)): (Pharyngula:Prim-25, RNA in situ); (Pharyngula:Prim-15, RNA in situ)
- calr3b (calreticulin 3b): (Segmentation:14-19 somites, RNA in situ)
- calua (calumenin a): (Segmentation:20-25 somites, RNA in situ); (Segmentation:14-19 somites, RNA in situ); 2 more
- cavin2b (caveolae associated protein 2b): (Pharyngula:Prim-5, RNA in situ); (Segmentation:20-25 somites, RNA in situ); 3 more
- ccn1 (cellular communication network factor 1): (Pharyngula:Prim-25, RNA in situ); (Pharyngula:Prim-15, RNA in situ); 3 more
- cd59a (CD59 molecule (CD59 blood group) a): (Pharyngula:Prim-5, RNA in situ) PMID:16999953
- cdkl1 (cyclin dependent kinase like 1 (CDC2 related kinase)): (Pharyngula:Prim-25, RNA in situ) PMID:21747697
- cdx4 (caudal type homeobox 4): (Pharyngula:Prim-5, RNA in situ); (Segmentation:14-19 somites, RNA in situ); 2 more
- chl1a (cell adhesion molecule L1 like a): (Segmentation:14-19 somites, RNA in situ) PMID:32902807
- cnmd (chondromodulin): (Pharyngula:Prim-25, RNA in situ); (Pharyngula:Prim-15, RNA in situ); 2 more
- col11a1a (collagen, type XI, alpha 1a): (Segmentation:26+ somites, RNA in situ); (Pharyngula:Prim-5, RNA in situ); 1 more
- col15a1a (collagen, type XV, alpha 1a): (Segmentation:26+ somites, RNA in situ); (Segmentation:20-25 somites, RNA in situ); 1 more
- col15a1b (collagen, type XV, alpha 1b): (Segmentation:26+ somites, RNA in situ); (Pharyngula:Prim-5, RNA in situ); 1 more
- col18a1a (collagen type XVIII alpha 1 chain a): (Pharyngula:Prim-25, RNA in situ); (Pharyngula:Prim-15, RNA in situ)
- col27a1a (collagen, type XXVII, alpha 1a): (Segmentation:20-25 somites, RNA in situ); (Segmentation:26+ somites, RNA in situ); 3 more
- col2a1a (collagen, type II, alpha 1a): (Hatching:Long-pec, RNA in situ) PMID:20335443; (Segmentation:26+ somites, RNA in situ) PMID:31186352; 23 more
- col7a1l (collagen type VII alpha 1-like): (Segmentation:26+ somites, RNA in situ); (Segmentation:20-25 somites, RNA in situ); 1 more
- col8a1a (collagen, type VIII, alpha 1a): (Pharyngula:Prim-25, RNA in situ); (Hatching:Long-pec, RNA in situ); 8 more
- col9a1b (collagen, type IX, alpha 1b): (Pharyngula:Prim-15, RNA in situ); (Segmentation:20-25 somites, RNA in situ); 5 more
- col9a2 (collagen type IX alpha 2 chain): (Pharyngula:Prim-5, RNA in situ); (Pharyngula:Prim-15, RNA in situ); 6 more
- col9a3 (collagen, type IX, alpha 3): (Pharyngula:Prim-15, RNA in situ); (Pharyngula:Prim-5, RNA in situ); 3 more
- copb2 (coat protein complex I subunit beta 2): (Pharyngula:Prim-5, RNA in situ); (Segmentation:20-25 somites, RNA in situ); 1 more
- cxcr4a (C-X-C motif chemokine receptor 4a): (Segmentation:20-25 somites, RNA in situ); (Segmentation:26+ somites, RNA in situ); 1 more
- cyp1d1 (cytochrome P450, family 1, subfamily D, polypeptide 1): (Pharyngula:Prim-5, RNA in situ); (Segmentation:26+ somites, RNA in situ); 1 more
- dag1 (dystroglycan 1): (Pharyngula:Prim-5, immunohistochemistry) PMID:21317159; (Pharyngula:Prim-5, RNA in situ) PMID:12091319
- dapl1b.1 (death associated protein like 1b, tendem duplicate 1): (Hatching:Long-pec, RNA in situ); (Segmentation:20-25 somites, RNA in situ); 5 more
- dlc (deltaC): (Segmentation:26+ somites, RNA in situ); (Segmentation:20-25 somites, RNA in situ); 4 more
- dmd (dystrophin): (Segmentation:14-19 somites, RNA in situ); (Segmentation:10-13 somites, RNA in situ) PMID:18042440
- efna5b (ephrin A5b): (Hatching:Long-pec, RNA in situ); (Pharyngula:High-pec, RNA in situ)
- emilin3a (elastin microfibril interfacer 3a): (Pharyngula:Prim-5, RNA in situ) PMID:18095348
- emilin3b (elastin microfibril interfacer 3b): (Pharyngula:Prim-5, RNA in situ) PMID:18095348
- ephb4a (eph receptor B4a): (Segmentation:26+ somites, RNA in situ) PMID:11585794
- fbln2 (fibulin 2): (Hatching:Long-pec, RNA in situ); (Pharyngula:Prim-15, RNA in situ); 6 more
- fbn3 (fibrillin 3): (Segmentation:20-25 somites, RNA in situ) PMID:18816837; (Pharyngula:Prim-5, RNA in situ) PMID:20419147; 1 more
- fgfr2 (fibroblast growth factor receptor 2): (Pharyngula:Prim-5, RNA in situ); (Pharyngula:High-pec, RNA in situ); 5 more
- fgfrl1b (fibroblast growth factor receptor like 1b): (Pharyngula:Prim-5, RNA in situ) PMID:17011755; (Segmentation:14-19 somites, RNA in situ); 1 more
- fhl1b (four and a half LIM domains 1b): (Pharyngula:Prim-5, RNA in situ); (Segmentation:20-25 somites, RNA in situ); 1 more
- fkbp10b (FKBP prolyl isomerase 10b): (Pharyngula:Prim-25, RNA in situ); (Pharyngula:Prim-15, RNA in situ)
- foxa (forkhead box A sequence): (Pharyngula:Prim-5, RNA in situ) PMID:18419805; (Segmentation:14-19 somites, RNA in situ) PMID:10529416
- foxa1 (forkhead box A1): (Hatching:Long-pec, RNA in situ); (Pharyngula:Prim-15, RNA in situ) PMID:11477686; 17 more
- foxa2 (forkhead box A2): (Pharyngula:Prim-5, RNA in situ) PMID:20146251; (Segmentation:14-19 somites, RNA in situ) PMID:38533088
- frem3 (Fras1 related extracellular matrix 3): (Pharyngula:Prim-15, RNA in situ); (Segmentation:20-25 somites, RNA in situ); 8 more
- frzb (frizzled related protein): (Segmentation:14-19 somites, RNA in situ); (Segmentation:14-19 somites, RNA in situ) PMID:16504595; 3 more
- fstl1a (follistatin like 1a): (Hatching:Long-pec, RNA in situ) PMID:16890217; (Segmentation:14-19 somites, RNA in situ) PMID:16890217; 2 more
- fthl27 (ferritin, heavy polypeptide-like 27): (Segmentation:20-25 somites, RNA in situ); (Pharyngula:Prim-5, RNA in situ); 3 more
- fxyd3 (FXYD domain containing ion transport regulator 3): (Pharyngula:Prim-5, RNA in situ); (Segmentation:26+ somites, RNA in situ); 2 more
- fzd2 (frizzled class receptor 2): (Segmentation:26+ somites, RNA in situ); (Segmentation:20-25 somites, RNA in situ); 1 more
- gdf6a (growth differentiation factor 6a): (Segmentation:20-25 somites, RNA in situ); (Pharyngula:High-pec, RNA in situ); 12 more
- gjc4b (gap junction protein gamma 4b): (Segmentation:26+ somites, RNA in situ); (Segmentation:20-25 somites, RNA in situ); 1 more
- golgb1 (golgin B1): (Segmentation:14-19 somites, RNA in situ)
- hapln1a (hyaluronan and proteoglycan link protein 1a): (Pharyngula:Prim-15, RNA in situ) PMID:19267601; (Segmentation:20-25 somites, RNA in situ) PMID:19267601; 1 more
- hapln1b (hyaluronan and proteoglycan link protein 1b): (Pharyngula:Prim-5, RNA in situ); (Pharyngula:Prim-5, RNA in situ) PMID:19308258
- hapln3 (hyaluronan and proteoglycan link protein 3): (Segmentation:14-19 somites, RNA in situ)
- has3 (hyaluronan synthase 3): (Segmentation:20-25 somites, RNA in situ); (Pharyngula:Prim-5, RNA in situ); 1 more
- hspa5 (heat shock protein family A (Hsp70) member 5): (Pharyngula:Prim-5, RNA in situ); (Segmentation:20-25 somites, RNA in situ); 4 more
- id1 (inhibitor of DNA binding 1, HLH protein): (Pharyngula:Prim-5, RNA in situ); (Segmentation:26+ somites, RNA in situ); 2 more
- igf2b (insulin like growth factor 2b): (Pharyngula:Prim-5, RNA in situ) PMID:24929032; (Segmentation:14-19 somites, RNA in situ) PMID:24929032; 2 more
- igfbp7 (insulin like growth factor binding protein 7): (Pharyngula:Prim-25, RNA in situ); (Pharyngula:High-pec, RNA in situ); 5 more
- il17rd (interleukin 17 receptor D): (Segmentation:14-19 somites, RNA in situ)
- im:7149055 (im:7149055): (Segmentation:14-19 somites, RNA in situ); (Pharyngula:Prim-5, RNA in situ); 2 more
- inka1a (inka box actin regulator 1a): (Pharyngula:Prim-15, RNA in situ); (Pharyngula:Prim-5, RNA in situ); 3 more
- krt8 (keratin 8): (Segmentation:26+ somites, RNA in situ); (Segmentation:20-25 somites, RNA in situ); 1 more
- lama5 (laminin subunit alpha 5): (Pharyngula:Prim-15, RNA in situ); (Segmentation:20-25 somites, RNA in situ); 3 more
- lamb1a (laminin subunit beta 1a): (Segmentation:26+ somites, RNA in situ); (Segmentation:26+ somites, RNA in situ) PMID:12070089; 2 more
- lamc1 (laminin subunit gamma 1): (Segmentation:26+ somites, RNA in situ) PMID:12070089
- lbr (lamin B receptor): (Segmentation:14-19 somites, RNA in situ)
- llgl2 (LLGL scribble cell polarity complex component 2): (Segmentation:20-25 somites, RNA in situ); (Pharyngula:Prim-5, RNA in situ); 1 more
- loxl1 (lysyl oxidase like 1): (Segmentation:14-19 somites, RNA in situ) PMID:17543297
- lpar1 (lysophosphatidic acid receptor 1): (Pharyngula:Prim-15, RNA in situ) PMID:18606866
- ly97.3 (lymphocyte antigen 97, tandem duplicate 3): (Pharyngula:Prim-5, RNA in situ) PMID:30149151
- manf (mesencephalic astrocyte-derived neurotrophic factor): (Segmentation:14-19 somites, RNA in situ)
- mapta (microtubule-associated protein tau a): (Segmentation:14-19 somites, RNA in situ) PMID:19584432
- matn3b (matrilin 3b): (Segmentation:26+ somites, RNA in situ); (Segmentation:20-25 somites, RNA in situ); 1 more
- matn4 (matrilin 4): (Pharyngula:Prim-25, RNA in situ); (Pharyngula:Prim-15, RNA in situ); 2 more
- mnx1 (motor neuron and pancreas homeobox 1): (Segmentation:14-19 somites, RNA in situ) PMID:15063174; (Pharyngula:Prim-5, RNA in situ); 1 more
- msna (moesin a): (Pharyngula:Prim-25, RNA in situ); (Pharyngula:Prim-15, RNA in situ); 3 more
- myl9a (myosin, light chain 9a, regulatory): (Segmentation:14-19 somites, RNA in situ); (Pharyngula:Prim-5, RNA in situ); 2 more
- n4bp2 (NEDD4 binding protein 2): (Segmentation:26+ somites, RNA in situ); (Segmentation:14-19 somites, RNA in situ); 2 more
- ndnf (neuron-derived neurotrophic factor): (Pharyngula:Prim-5, RNA in situ) PMID:23559552
- npr3 (natriuretic peptide receptor 3): (Pharyngula:Prim-15, RNA in situ); (Segmentation:20-25 somites, RNA in situ); 9 more
- nrip1b (nuclear receptor interacting protein 1b): (Segmentation:26+ somites, RNA in situ); (Pharyngula:Prim-5, RNA in situ); 1 more
- nrp1a (neuropilin 1a): (Segmentation:14-19 somites, RNA in situ) PMID:16110501
- ntd5 (ntl-dependent gene 5): (Pharyngula:Prim-25, RNA in situ); (Pharyngula:Prim-5, RNA in situ); 3 more
- ntn1b (netrin 1b): (Segmentation:14-19 somites, RNA in situ) PMID:9152007; (Pharyngula:Prim-5, RNA in situ) PMID:15973704; 2 more
- optc (opticin): (Segmentation:20-25 somites, RNA in situ); (Segmentation:14-19 somites, RNA in situ); 7 more
- pald1a (phosphatase domain containing paladin 1a): (Segmentation:20-25 somites, RNA in situ); (Pharyngula:Prim-5, RNA in situ); 1 more
- pcdh19 (protocadherin 19): (Segmentation:14-19 somites, RNA in situ) PMID:19757381
- pdgfaa (platelet-derived growth factor alpha polypeptide a): (Pharyngula:Prim-5, RNA in situ) PMID:18193022
- pdgfrb (platelet-derived growth factor receptor, beta polypeptide): (Pharyngula:Prim-5, RNA in situ) PMID:20593033; (Segmentation:20-25 somites, RNA in situ) PMID:20593033
- pdia3 (protein disulfide isomerase family A, member 3): (Segmentation:26+ somites, RNA in situ); (Pharyngula:Prim-15, RNA in situ); 3 more
- pid1 (phosphotyrosine interaction domain containing 1): (Segmentation:14-19 somites, RNA in situ)
- plod2 (procollagen-lysine, 2-oxoglutarate 5-dioxygenase 2): (Segmentation:20-25 somites, RNA in situ) PMID:17056240; (Segmentation:14-19 somites, RNA in situ) PMID:17056240; 3 more
- plod3 (procollagen-lysine, 2-oxoglutarate 5-dioxygenase 3): (Segmentation:26+ somites, RNA in situ); (Pharyngula:Prim-15, RNA in situ); 3 more
- pros1 (protein S): (Pharyngula:Prim-25, RNA in situ); (Pharyngula:Prim-5, RNA in situ); 3 more
- ptgs1 (prostaglandin-endoperoxide synthase 1): (Pharyngula:Prim-5, RNA in situ) PMID:15936346
- ptprk (protein tyrosine phosphatase receptor type K): (Segmentation:26+ somites, RNA in situ); (Pharyngula:Prim-5, RNA in situ); 3 more
- ptx3a (pentraxin 3, long a): (Pharyngula:Prim-25, RNA in situ); (Pharyngula:Prim-15, RNA in situ); 4 more
- rap1b (RAP1B, member of RAS oncogene family): (Segmentation:20-25 somites, RNA in situ); (Pharyngula:Prim-5, RNA in situ); 1 more
- rbp4 (retinol binding protein 4, plasma): (Pharyngula:Prim-5, RNA in situ) PMID:15802528
- rbp7b (retinol binding protein 7b, cellular): (Segmentation:14-19 somites, RNA in situ) PMID:20398800
- rcn3 (reticulocalbin 3, EF-hand calcium binding domain): (Segmentation:26+ somites, RNA in situ); (Segmentation:20-25 somites, RNA in situ); 2 more
- rock2b (rho-associated, coiled-coil containing protein kinase 2b): (Segmentation:26+ somites, RNA in situ); (Pharyngula:Prim-5, RNA in situ); 4 more
- rprma (reprimo, TP53 dependent G2 arrest mediator candidate a): (Hatching:Long-pec, RNA in situ) PMID:28562620
- rprmb (reprimo, TP53 dependent G2 arrest mediator candidate b): (Hatching:Long-pec, RNA in situ) PMID:28562620
- rspo3 (R-spondin 3): (Hatching:Long-pec, RNA in situ) PMID:24918770; (Segmentation:26+ somites, RNA in situ); 3 more
- sb:cb113 (sb:cb113): (Segmentation:26+ somites, RNA in situ); (Segmentation:20-25 somites, RNA in situ); 1 more
- sb:cb149 (sb:cb149): (Segmentation:14-19 somites, RNA in situ)
- sb:cb166 (sb:cb166): (Pharyngula:Prim-25, RNA in situ); (Pharyngula:Prim-15, RNA in situ); 3 more
- sb:cb176 (sb:cb176): (Segmentation:20-25 somites, RNA in situ); (Segmentation:26+ somites, RNA in situ); 1 more
- sb:cb338 (sb:cb338): (Pharyngula:Prim-25, RNA in situ); (Segmentation:26+ somites, RNA in situ); 3 more
- sb:cb67 (sb:cb67): (Segmentation:20-25 somites, RNA in situ); (Pharyngula:Prim-25, RNA in situ); 3 more
- sb:cb743 (sb:cb743): (Pharyngula:Prim-25, RNA in situ); (Pharyngula:Prim-15, RNA in situ)
- sdc2 (syndecan 2): (Pharyngula:Prim-15, RNA in situ); (Pharyngula:Prim-15, RNA in situ) PMID:14592839; 8 more
- sema3d (sema domain, immunoglobulin domain (Ig), short basic domain, secreted, (semaphorin) 3D): (Pharyngula:Prim-5, RNA in situ) PMID:9915572
- sema3fb (sema domain, immunoglobulin domain (Ig), short basic domain, secreted, (semaphorin) 3Fb): (Segmentation:26+ somites, RNA in situ); (Segmentation:20-25 somites, RNA in situ); 1 more
- septin6 (septin 6): (Segmentation:26+ somites, RNA in situ); (Segmentation:20-25 somites, RNA in situ); 1 more
- septin9a (septin 9a): (Segmentation:14-19 somites, RNA in situ)
- sesn3 (sestrin 3): (Segmentation:20-25 somites, RNA in situ); (Pharyngula:Prim-5, RNA in situ); 2 more
- sh3gl1b (SH3-domain GRB2-like 1b): (Pharyngula:Prim-15, RNA in situ); (Pharyngula:Prim-25, RNA in situ)
- shha (sonic hedgehog signaling molecule a): (Pharyngula:Prim-5, RNA in situ) PMID:28087636; (Pharyngula:Prim-5, RNA in situ) PMID:18419805
- si:ch211-204c21.1 (si:ch211-204c21.1): (Pharyngula:Prim-15, RNA in situ); (Pharyngula:Prim-25, RNA in situ)
- si:ch211-222l21.1 (si:ch211-222l21.1): (Pharyngula:Prim-25, RNA in situ)
- slit2 (slit homolog 2 (Drosophila)): (Segmentation:14-19 somites, RNA in situ) PMID:11161558
- sox2 (SRY-box transcription factor 2): (Pharyngula:Prim-25, RNA in situ); (Pharyngula:Prim-5, RNA in situ); 3 more
- spon1a (spondin 1a): (Segmentation:20-25 somites, RNA in situ) PMID:9441663
- spon2a (spondin 2a, extracellular matrix protein): (Segmentation:10-13 somites, RNA in situ) PMID:9441663; (Segmentation:14-19 somites, RNA in situ) PMID:9441663; 4 more
- spon2b (spondin 2b, extracellular matrix protein): (Pharyngula:Prim-25, RNA in situ) PMID:15677724
- st3gal3b (ST3 beta-galactoside alpha-2,3-sialyltransferase 3b): (Segmentation:14-19 somites, RNA in situ) PMID:25534026; (Pharyngula:Prim-5, RNA in situ) PMID:25534026
- sulf1 (sulfatase 1): (Hatching:Long-pec, RNA in situ) PMID:20981828; (Hatching:Long-pec, RNA in situ) PMID:23959107; 1 more
- sulf2a (sulfatase 2a): (Segmentation:20-25 somites, RNA in situ) PMID:20981828; (Pharyngula:Prim-5, RNA in situ) PMID:20981828
- sult6b1 (sulfotransferase family, cytosolic, 6b, member 1): (Segmentation:26+ somites, RNA in situ); (Segmentation:14-19 somites, RNA in situ); 4 more
- syvn1 (synovial apoptosis inhibitor 1, synoviolin): (Segmentation:14-19 somites, RNA in situ)
- tjp1a (tight junction protein 1a): (Segmentation:14-19 somites, RNA in situ) PMID:17632043
- tmed9 (transmembrane p24 trafficking protein 9): (Segmentation:20-25 somites, RNA in situ); (Pharyngula:Prim-5, RNA in situ); 1 more
- tncb (tenascin Cb): (Pharyngula:Prim-5, RNA in situ) PMID:16110513; (Segmentation:14-19 somites, RNA in situ) PMID:16110513
- trip11 (thyroid hormone receptor interactor 11): (Segmentation:14-19 somites, RNA in situ)
- twist2 (twist2): (Pharyngula:Prim-25, RNA in situ); (Segmentation:14-19 somites, RNA in situ); 10 more
- vegfc (vascular endothelial growth factor c): (Pharyngula:Prim-5, RNA in situ) PMID:19287381; (Pharyngula:Prim-5, RNA in situ) PMID:32483144; 4 more
- vtg3 (vitellogenin 3, phosvitinless): (Segmentation:14-19 somites, RNA in situ)
- zgc:64022 (zgc:64022): (Pharyngula:Prim-25, RNA in situ); (Pharyngula:Prim-15, RNA in situ)

Structure: hypochord
Portion of tissue that arises from the arise from the lateral edges of the shield and is located immediately ventral to the notochord. The hypochord is thought to play a role in positioning the dorsal aorta. Unlike in frogs and axolotl, the hypochord does not appear to be endodermally derived.
Identifier: ZFA:0000031
Parent terms: is a anatomical entity; is a portion of tissue; part of endoderm
